Relations of Homo sapiens GALNT16 in curated interaction databases, through Pathway Commons

GALNT16 interacts with ARHGAP17 (IntAct/BioGRID) [PMID 28514442, 33961781]; CCL3 (BioGRID) [PMID 33961781]; CLEC12B (BioGRID) [PMID 33961781]; CSPG5 (BioGRID) [PMID 33961781]; GAPDHS (IntAct/BioGRID) [PMID 28514442, 33961781]; H2BC5 (IntAct/BioGRID) [PMID 30021884]; IPO8 (IntAct/BioGRID) [PMID 28514442, 33961781]; NIPAL1 (BioGRID) [PMID 33961781]; PARM1 (BioGRID) [PMID 33961781]; PEX19 (IntAct/BioGRID) [PMID 26186194, 28514442, 33961781]; PRPSAP2 (IntAct/BioGRID) [PMID 28514442, 33961781]; REEP5 (IntAct/BioGRID) [PMID 28514442, 33961781]; RMND1 (IntAct/BioGRID) [PMID 28514442, 33961781]; SAAL1 (BioGRID) [PMID 33961781]; SCN4A (BioGRID) [PMID 33961781]; SCPEP1 (BioGRID) [PMID 33961781]; SLC39A11 (IntAct/BioGRID) [PMID 28514442, 33961781]; ST14 (BioGRID) [PMID 33961781]; TMPRSS13 (BioGRID) [PMID 33961781]; TRIM67 (BioGRID) [PMID 36215168].